Gene list: PRKD1 human kinase ARCHS4 coexpression
Species: Homo sapiens
Database: Enrichr library ARCHS4 Kinases Coexp
Set type: genes whose expression correlates most with the named gene across public RNA-seq samples
Resource: http://amp.pharm.mssm.edu/archs4

Genes (299):
AC005300.5, AC005477.1, AC006116.27, AC011530.4, AC069063.2, AC090774.2, AC133551.1, ACACA, ADGRB3, ADORA1, AIDA, AKAIN1, AKAP7, AL365202.1, AL590762.7, AMHR2, AMPH, ANAPC13, ANKRD10, ANKRD55, AP000344.4, AP003068.18, AP3M1, APBB2, APC,
ARHGAP18, ARHGAP21, ARHGAP6, ARHGEF26, ATF7IP2, ATP7B, ATXN7L2, AVIL, BARD1, BBX, BMS1P10, BP-21264C1.1, BP-2189O9.2, BRD8, BRME1, BRWD1, BTBD18, BX004987.1, C3orf70, CBX5, CCDC127, CCNJP2, CDC27P3, CDC42BPA, CDC42EP4,
CECR7, CEP295, CEP44, CFL1P1, CLEC4M, CLN3, CMKLR2, CNKSR2, CNTFR, COL21A1, COX6B1P3, CPNE3, CPT2, CPZ, CREB3L4, CSDC2, CSMD1, CTB-16J4.1, CTC-360J11.4, CTD-2528L19.3, CTD-2554C21.1, CTPS2, CYP39A1, DAB2, DDX18P1,
DDX18P5, DEPDC5, DNAI7, DPF2, DSEL, DUXAP9, DYNAP, E2F5, EGFEM1P, EHF, EIF3EP2, EML2, EPHB3, EPS15P1, ERCC6, ERI2, ETNK1, FAM110B, FAM114A1, FAM13B, FAM153B, FAM171B, FAM227B, FARP2, FATE1,
FBXL17, FER, FMO4, FOLH1, FOXRED2, FSHR, GARIN5A, GASK1B, GATA6, GATM, GCFC2, GIN1, GLRB, GLYATL1P2, GP9, GRAMD2B, GRB10, GSTA3, GTF2H2B, GTF2H2C, GULP1, HAUS3, HERC2P9, HFM1, HLTF,
HOXB13, IARS2, IFIT6P, IFT52, INHA, INTS4P1, ITGB8, ITPRIP, JAM2, KCNH6, KDM6A, KEL, KLF4P1, KMT2C, KRIT1, KRT18P18, LATS1, LIMCH1, LINS1, LRRC41, LUZP2, LUZP4, MANEA, MAOA, MATR3,
MIA3, MICE, MLH1, MLYCD, MME, MMP16, MORF4L1, MPDZ, MROH9, MYO6, MYRIP, NAPEPLD, NBEAP1, NBPF14, NCAM2, NDUFAF1, NETO1, NFE2L3P1, NFIX, NKX3-1, NPEPPS, NPM1P51, NTRK1, NUDT10, PABPC1P11,
PAX6, PCNPP1, PDCD6IP, PDIA5, PDK3, PKHD1L1, PKN2, PLAGL1, PLCL2, PNMA1, POTEB3, PPFIA2, PPIAL4E, PPIP5K2, PRAC1, PRDX2P4, PRPSAP1, PRUNE2, PWWP3B, RAB10, RASAL1, RBMXL2, RDH11, REV3L, RFWD3,
RIPOR3, RNF183, RP1-203P18.1, RP1-27O5.3, RP11-115M14.1, RP11-126O22.1, RP11-15B24.5, RP11-20L24.1, RP11-241F15.1, RP11-278L15.6, RP11-33B1.1, RP11-351I21.6, RP11-368M16.3, RP11-402G3.3, RP11-460G11.2, RP11-501C14.7, RP11-50E11.2, RP11-510I21.1, RP11-562I5.1, RP11-680E19.1, RP11-810K23.10, RP11-90P5.1, RP4-635E18.9, RP4-669P10.19, RP5-972B16.2,
RPGRIP1L, RPL21P43, RPL7L1P1, RYR3, SEC31A, SEMA6D, SGCE, SH2D4A, SHTN1, SLC12A4, SLC16A14, SLC27A6, SLC30A4, SLC7A14, SLC7A2, SLC7A6OS, SLC8B1, SLC9B1, SLFN14, SMC3, SMG1P4, SPATA1, SPATA22, SPG7, ST7,
STEAP1, STEAP2, STK33P1, STXBP5L, SYTL2, TANC1, TBX3, THOC2, TJP1, TLL1, TMEM138, TMEM168, TMEM222, TMEM237, TMEM41A, TOM1L1, TP53TG3F, TSPEAR, TUT4, UBA6, UGGT2, URAHP, URGCP, USP54, USP9Y,
VN1R12P, VPS35, WARS2, WFS1, WIPF3, WSB1, XPC, ZBTB14, ZMYM4, ZNF101P2, ZNF134, ZNF177, ZNF235, ZNF418, ZNF462, ZNF518B, ZNF559, ZNF57, ZNF603P, ZNF621, ZNF624, ZNF662, ZNF680, ZNF772
